Organism: Mus musculus
Source: Gene Ontology annotations
Aspect: biological process
Evidence codes: IBA biological aspect of ancestor; IDA direct assay; IEA electronic annotation; IMP mutant phenotype; ISO sequence orthology; ISS sequence or structural similarity

Genes annotated directly (11):
- Cd9 (CD9 antigen): involved in, IDA PMID:10634790; IDA PMID:10634791; IDA PMID:21690351
- Dcst1 (DC-STAMP domain containing 1): involved in, IMP PMID:33871360
- Dcst2 (DC-STAMP domain containing 2): involved in, IMP PMID:33871360
- Frey1 (Frey regulator of sperm-oocyte fusion 1): involved in, IMP PMID:35960805; IMP PMID:36050562; IBA
- Izumo1: involved in, IMP PMID:24739963; IMP PMID:35960805; IEA; ISO
- Izumo1r (IZUMO1 receptor, JUNO): involved in, IMP PMID:24739963; IDA PMID:27416963; IBA
- Spaca3 (sperm acrosome associated 3): acts upstream of or within, IMP PMID:15982649
- Spaca4 (sperm acrosome associated 4): involved in, IBA
- Spaca6 (sperm acrosome associated 6): involved in, IEA; ISO
- Spesp1 (sperm equatorial segment protein 1): involved in, IDA PMID:25761597
- Tmem81 (transmembrane protein 81): involved in, ISS; IBA; IEA; ISO

Further genes annotated to more specific terms (50):
Tcp1, Pmis2, Garin3, Adam1a, Cct4, Spa17, Pcsk4, Cct6a, Crisp4, Ubap2l, Zpbp, Hspa1b, Zp3r, Slxl1, Fetub, Vdac2, Adam3, Aldoa, Smcp, B4galt1, Cct8, H1f6, Hspa1l, Acr, Cct7,
Zp3, Zp1, Prss55, Ly6k, Adam1b, Arsa, Cct2, Zp2, Adam2, Fer1l5, Cct5, Glipr1l1, Zan, Prss37, Adam18, Lypd4, Adam5, Tmprss12, Tnp2, Clgn, Atp8b3, Adam32, Cct3, Tex101, Zpbp2

GO term: sperm-egg recognition
The initial contact step made between the sperm plasma membrane and outer layer of the egg during fertilization.
Identifier: GO:0035036
Parent terms: is a cell-cell recognition; part of single fertilization
Child terms with annotated genes: binding of sperm to zona pellucida (52)
